Organism: Rattus norvegicus
Source: Alliance of Genome Resources disease annotations
Evidence codes: IDA direct assay; IEA electronic annotation; IEP expression pattern

Associated genes (38):
- Carm1 (coactivator-associated arginine methyltransferase 1): marker via orthology, IEA based on CARM1 (Hsa)
- Fgf8 (fibroblast growth factor 8): implicated via orthology, IEA based on FGF8 (Hsa)
- Fzd4 (frizzled class receptor 4): marker via orthology, IEA based on FZD4 (Hsa)
- St14 (ST14 transmembrane serine protease matriptase): marker via orthology, IEA based on ST14 (Hsa)
- Aurka (aurora kinase A): marker via orthology, IEA based on AURKA (Hsa)
- Slc30a4 (solute carrier family 30 member 4): marker via orthology, IEA based on SLC30A4 (Hsa)
- Ptgs2 (prostaglandin-endoperoxide synthase 2): marker via orthology, IEA based on PTGS2 (Hsa)
- Lef1 (lymphoid enhancer binding factor 1): marker via orthology, IEA based on LEF1 (Hsa)
- Areg (amphiregulin): marker via orthology, IEA based on AREG (Hsa)
- Lrp1 (LDL receptor related protein 1): marker, IEP PMID:14623925
- Phb1 (prohibitin 1): marker via orthology, IEA based on PHB1 (Hsa)
- Flt1 (Fms related receptor tyrosine kinase 1): marker via orthology, IEA based on FLT1 (Hsa)
- Map2k4 (mitogen activated protein kinase kinase 4): marker via orthology, IEA based on MAP2K4 (Hsa)
- Amacr (alpha-methylacyl-CoA racemase): marker via orthology, IEA based on AMACR (Hsa)
- Smad4 (SMAD family member 4): marker via orthology, IEA based on SMAD4 (Hsa)
- Cyp19a1 (cytochrome P450, family 19, subfamily a, polypeptide 1): implicated via orthology, IEA based on CYP19A1 (Hsa)
- Cdkn1b (cyclin-dependent kinase inhibitor 1B): marker via orthology, IEA based on CDKN1B (Hsa)
- Rxra (retinoid X receptor alpha): marker, IEP PMID:15318950
- Map2k6 (mitogen-activated protein kinase kinase 6): marker via orthology, IEA based on MAP2K6 (Hsa)
- Fgf6 (fibroblast growth factor 6): marker via orthology, IEA based on FGF6 (Hsa)
- Tp63 (tumor protein p63): marker via orthology, IEA based on TP63 (Hsa)
- Map2k7 (mitogen activated protein kinase kinase 7): marker via orthology, IEA based on MAP2K7 (Hsa)
- Btg2 (BTG anti-proliferation factor 2): marker via orthology, IEA based on BTG2 (Hsa)
- Hdac1 (histone deacetylase 1): marker via orthology, IEA based on HDAC1 (Hsa)
- Hdac1l (histone deacetylase 1-like): marker via orthology, IEA based on HDAC1 (Hsa)
- Phb1l2 (prohibitin 1 like 2): marker via orthology, IEA based on PHB1 (Hsa)
- Apex1 (apurinic/apyrimidinic endodeoxyribonuclease 1): marker via orthology, IEA based on APEX1 (Hsa)
- Esr2 (estrogen receptor 2): implicated, IDA PMID:22025007
- Gstp1 (glutathione S-transferase pi 1): marker, IEP PMID:24312188
- Creb3l4 (cAMP responsive element binding protein 3-like 4): marker via orthology, IEA based on CREB3L4 (Hsa)
- Igf1 (insulin-like growth factor 1): marker, IEP PMID:19171036
- Aurkb (aurora kinase B): marker via orthology, IEA based on AURKB (Hsa)
- Rela (RELA proto-oncogene, NF-kB subunit): marker via orthology, IEA based on RELA (Hsa)
- Csf1r (colony stimulating factor 1 receptor): marker via orthology, IEA based on CSF1R (Hsa)
- Esr1 (estrogen receptor 1): implicated, IDA PMID:22025007
- Timp4 (TIMP metallopeptidase inhibitor 4): marker via orthology, IEA based on TIMP4 (Hsa)
- Atm (ATM serine/threonine kinase): marker via orthology, IEA based on ATM (Hsa)
- Prss8 (serine protease 8): marker via orthology, IEA based on PRSS8 (Hsa)

Disease: prostate carcinoma in situ
An in situ carcinoma that is located in the prostate.
Identifier: DOID:8634
Synonyms: carcinoma in situ of prostate; Intraepithelial Prostatic Neoplasias; Prostatic Intraepithelial Neoplasia; Prostatic Intraepithelial Neoplasm; Prostatic Intraepithelial Neoplasms
Parent terms: is a prostate carcinoma; is a in situ carcinoma
